hyperphosphatasia with impaired intellectual development syndrome 2
Caenorhabditis elegans, Alliance of Genome Resources disease annotations

A hyperphosphatasia with impaired intellectual development syndrome that has material basis in compound heterozygous mutation in the PIGO gene on chromosome 9p13.

Identifier: DOID:0070434
Synonyms: GLYCOSYLPHOSPHATIDYLINOSITOL BIOSYNTHESIS DEFECT 6; GPIBD6; HPMRS2; HYPERPHOSPHATASIA WITH INTELLECTUAL DISABILITY SYNDROME 2; Hyperphosphatasia with Mental Retardation Syndrome 2; PIGO-RELATED CONDITION
Parent terms: is a hyperphosphatasia with impaired intellectual development syndrome
Evidence codes: IEA electronic annotation

Associated genes (1):
- pigo-1 (GPI ethanolamine phosphate transferase 3): implicated via orthology, IEA based on PIGO (Hsa)
